Organism: Homo sapiens
Source: Enrichr library Rummagene signatures
Set type: gene sets mined from supplementary tables of open-access papers
Resource: https://rummagene.com/

Labelled down (16):
- MT1X (metallothionein 1X)
- GPX8 (glutathione peroxidase 8 (putative))
- BASP1 (brain abundant membrane attached signal protein 1)
- SGK1 (serum/glucocorticoid regulated kinase 1)
- EPB41L3 (erythrocyte membrane protein band 4.1 like 3)
- GFPT2 (glutamine--fructose-6-phosphate transaminase 2)
- SOCS3 (suppressor of cytokine signaling 3)
- CREB3L1 (cAMP responsive element binding protein 3 like 1)
- ITPRIP (inositol 1,4,5-trisphosphate receptor interacting protein)
- ALOX5 (arachidonate 5-lipoxygenase)
- RNASE1 (ribonuclease A family member 1, pancreatic)
- KCNMA1 (potassium calcium-activated channel subfamily M alpha 1)
- CXCR4 (C-X-C motif chemokine receptor 4)
- FSCN1 (fascin actin-bundling protein 1)
- MT2A (metallothionein 2A)
- KCTD12 (potassium channel tetramerization domain containing 12)

Gene set: PMC9279158-41588 2022 1100 MOESM3 ESM.xlsx-Supplementary Table 9-Budinska Lower Crypt-Like DOWN
Study: PMC9279158
